Organism: Saccharomyces cerevisiae S288C
Source: Alliance of Genome Resources disease annotations
Evidence codes: IEA electronic annotation

Associated genes (1):
- ADD66 (Add66p): implicated via orthology, IEA based on PSMG2 (Hsa)

Disease: proteosome-associated autoinflammatory syndrome 4
A proteasome-associated autoinflammatory syndrome that is characterized by onset of panniculitis and erythematous skin lesions in early infancy with variable features of lymphadenopathy, myositis, delayed motor and speech development and autoimmune features and that has material basis in compound heterozygous mutation in the PSMG2 gene on chromosome 18p11.
Identifier: DOID:0060915
Synonyms: PRAAS4; PROTEASOME-ASSOCIATED AUTOINFLAMMATORY SYNDROME 4; PSMG2-RELATED CONDITION
Parent terms: is a autosomal recessive disease; is a proteasome-associated autoinflammatory syndrome
